APP (Homo sapiens): relations recorded in curated interaction databases (part 4 of 4)

APP interacts with SEPTIN1 (BioGRID) [PMID 21832049]; SEPTIN12 (BioGRID) [PMID 21832049]; SEPTIN2 (IntAct) [PMID 32814053]; SEPTIN4 (IntAct) [PMID 32814053]; SEPTIN5 (IntAct/BioGRID) [PMID 21832049, 32814053]; SEPTIN8 (IntAct) [PMID 32814053]; SEPTIN9 (BioGRID) [PMID 21832049]; SERAC1 (BioGRID) [PMID 21244100, 21832049]; SERBP1 (BioGRID) [PMID 21832049]; SERF1A (BioGRID) [PMID 21832049]; SERF1B (BioGRID) [PMID 21832049]; SERP1 (BioGRID) [PMID 21832049]; SERPINA3 (IntAct/HPRD) [PMID 10048303, 32814053]; SERPINB2 (BioGRID) [PMID 21832049]; SERPIND1 (BioGRID) [PMID 21244100, 21832049]; SERTM1 (BioGRID) [PMID 21832049]; SET (BioGRID) [PMID 16162853, 19570594]; SETBP1 (BioGRID) [PMID 21832049]; SETD3 (BioGRID) [PMID 21832049]; SEZ6L (IntAct/BioGRID) [PMID 26960425]; SF3A3 (BioGRID) [PMID 21832049]; SF3B2 (BioGRID) [PMID 21244100, 21832049]; SF3B6 (BioGRID) [PMID 21832049]; SFXN1 (IntAct) [PMID 30664241]; SGCG (BioGRID) [PMID 21832049].
APP interacts with SGIP1 (BioGRID) [PMID 21244100]; SGK2 (BioGRID) [PMID 21832049]; SGK3 (BioGRID) [PMID 21832049]; SGSM1 (IntAct) [PMID 32814053]; SH2D1B (BioGRID) [PMID 21832049]; SH3BGRL3 (BioGRID) [PMID 21832049]; SH3BP5 (BioGRID) [PMID 21832049]; SH3GL2 (BioGRID) [PMID 21832049]; SH3GLB1 (BioGRID) [PMID 21832049]; SH3RF2 (BioGRID) [PMID 21832049]; SHANK3 (IntAct/BioGRID) [PMID 21653829]; SHC1 (IntAct/BioGRID/HPRD) [PMID 11877420, 12485888]; SHC3 (IntAct/HPRD) [PMID 11877420, 32814053]; SHMT2 (BioGRID) [PMID 21832049]; SHOC2 (BioGRID) [PMID 21832049]; SHQ1 (BIND); SIAH1 (IntAct) [PMID 32814053]; SIGIRR (BioGRID) [PMID 21832049]; SIGMAR1 (IntAct/BioGRID) [PMID 25959826]; SIK2 (BioGRID) [PMID 21832049]; SIRT5 (BioGRID) [PMID 21832049]; SIRT7 (BioGRID) [PMID 21832049]; SIVA1 (BioGRID) [PMID 21832049]; SIX2 (BioGRID) [PMID 21832049]; SKA3 (BioGRID) [PMID 21832049].
APP interacts with SKAP1 (BioGRID) [PMID 21832049]; SKAP2 (BioGRID) [PMID 21832049]; SKIC8 (IntAct) [PMID 32814053]; SLAIN2 (BioGRID) [PMID 21832049]; SLC16A1 (IntAct) [PMID 30664241]; SLC16A11 (IntAct) [PMID 28666119]; SLC17A5 (BioGRID) [PMID 21832049]; SLC1A1 (BioGRID) [PMID 21832049]; SLC1A5 (IntAct) [PMID 30664241]; SLC22A6 (BioGRID) [PMID 21832049]; SLC25A1 (IntAct) [PMID 30664241]; SLC25A10 (IntAct) [PMID 30664241]; SLC25A13 (IntAct) [PMID 30664241]; SLC25A24 (BioGRID) [PMID 31536960]; SLC25A3 (IntAct) [PMID 30664241]; SLC25A4 (BioGRID) [PMID 21958963]; SLC25A5 (IntAct) [PMID 30664241]; SLC25A6 (IntAct) [PMID 30664241]; SLC2A2 (BioGRID) [PMID 21832049]; SLC35B1 (BioGRID) [PMID 21832049]; SLC36A1 (IntAct) [PMID 32814053]; SLC38A2 (BioGRID) [PMID 21832049]; SLC39A7 (IntAct) [PMID 30664241]; SLC3A2 (IntAct) [PMID 30664241]; SLC40A1 (IntAct) [PMID 20817278, 24867889].
APP interacts with SLC41A3 (BioGRID) [PMID 21244100, 21832049]; SLC48A1 (BioGRID) [PMID 21832049]; SLC4A1AP (BioGRID) [PMID 21832049]; SLC7A1 (BioGRID) [PMID 21832049]; SLCO2B1 (BioGRID) [PMID 21832049]; SLFNL1 (BioGRID) [PMID 21832049]; SLIRP (IntAct/BioGRID) [PMID 25959826]; SLIT1-AS1 (BioGRID) [PMID 21832049]; SLX4 (BioGRID) [PMID 21832049]; SMAD1 (BioGRID) [PMID 21832049]; SMAD3 (IntAct/BioGRID/HPRD) [PMID 12099698, 21832049, 32814053, 35831314]; SMAD4 (IntAct/HPRD) [PMID 12099698, 32814053]; SMAP1 (BioGRID) [PMID 21832049]; SMARCB1 (BioGRID) [PMID 21832049]; SMG5 (BioGRID) [PMID 21832049]; SMIM11 (BioGRID) [PMID 21832049]; SMTNL2 (BioGRID) [PMID 21832049]; SMURF1 (BioGRID) [PMID 21832049]; SMYD3 (BioGRID) [PMID 21832049]; SNAI2 (BioGRID) [PMID 21832049]; SNAP25 (BioGRID) [PMID 21832049]; SNCA (IntAct/BioGRID/HPRD) [PMID 7568089, 9163350, 18769546, 21832049, 25241761, 32814053]; SNCB (IntAct/BioGRID/HPRD) [PMID 9163350, 32814053]; SND1 (BioGRID) [PMID 21832049]; SNRNP35 (BioGRID) [PMID 21832049].
APP interacts with SNRNP40 (BioGRID) [PMID 21832049]; SNRNP70 (BioGRID) [PMID 21244100, 21832049]; SNURF (BioGRID) [PMID 21832049]; SNX1 (BioGRID) [PMID 21832049]; SNX17 (IntAct/BioGRID) [PMID 23382219, 32814053]; SNX2 (IntAct) [PMID 32814053]; SNX21 (BioGRID) [PMID 21832049]; SNX27 (BioGRID) [PMID 23382219]; SNX33 (IntAct) [PMID 32814053]; SNX6 (IntAct) [PMID 32814053]; SOCS3 (BioGRID) [PMID 21832049]; SOCS4 (BioGRID) [PMID 21832049]; SOCS5 (BioGRID) [PMID 21244100, 21832049]; SOD2 (BioGRID) [PMID 21832049]; SORL1 (IntAct/BioGRID) [PMID 16174740, 16407538, 17855360, 23283322, 32814053]; SORT1 (IntAct) [PMID 23283322]; SOX5 (BioGRID) [PMID 21832049]; SOX7 (BioGRID) [PMID 21832049]; SP140L (BioGRID) [PMID 21832049]; SP2 (BioGRID) [PMID 21832049]; SPAG6 (BioGRID) [PMID 21832049]; SPAG8 (IntAct) [PMID 32814053]; SPANXN3 (BioGRID) [PMID 21832049]; SPART (BioGRID) [PMID 21832049]; SPATA2 (BioGRID) [PMID 21832049].
APP interacts with SPATA2L (IntAct) [PMID 32814053]; SPATA4 (BioGRID) [PMID 21244100, 21832049]; SPATA46 (BioGRID) [PMID 21832049]; SPATA7 (BioGRID) [PMID 21832049]; SPATS2 (BioGRID) [PMID 21832049]; SPC24 (BioGRID) [PMID 21832049]; SPDYE4 (IntAct) [PMID 35016035]; SPEG (BioGRID) [PMID 21832049]; SPIC (BioGRID) [PMID 21832049]; SPINK6 (BioGRID) [PMID 21832049]; SPINT2 (BioGRID) [PMID 21832049]; SPMIP4 (BioGRID) [PMID 21832049]; SPMIP9 (BioGRID) [PMID 21832049]; SPON1 (IntAct/HPRD) [PMID 14983046]; SPRR4 (BioGRID) [PMID 21832049]; SPSB2 (BioGRID) [PMID 21832049]; SPTA1 (BioGRID) [PMID 16049941]; SPTAN1 (IntAct/HPRD) [PMID 16049941]; SPTB (IntAct) [PMID 32814053]; SPX (BioGRID) [PMID 21832049]; SPZ1 (BioGRID) [PMID 21244100, 21832049]; SQSTM1 (IntAct) [PMID 32814053]; SRARP (BioGRID) [PMID 21832049]; SRC (BioGRID) [PMID 19923279]; SRP19 (BioGRID) [PMID 21244100].
APP interacts with SRPK1 (BioGRID) [PMID 21832049]; SRPK2 (IntAct/BioGRID) [PMID 21832049, 31413325, 35914814]; SRR (BioGRID) [PMID 21832049]; SRRM2 (BioGRID) [PMID 21832049]; SRRT (BioGRID) [PMID 21832049]; SRSF1 (BioGRID) [PMID 21832049]; SRSF3 (BioGRID) [PMID 21832049]; SRSF6 (BioGRID) [PMID 21832049]; SRSF8 (BioGRID) [PMID 21244100, 21832049]; SRSF9 (BioGRID) [PMID 21832049]; SSB (BioGRID) [PMID 21832049]; SSBP3 (BioGRID) [PMID 21832049]; SSH3 (BioGRID) [PMID 21832049]; SSR1 (IntAct) [PMID 30664241]; SSR3 (BIND); SST (IntAct) [PMID 32814053]; SSTR2 (BioGRID) [PMID 21832049]; SSTR3 (IntAct) [PMID 32814053]; ST14 (BioGRID) [PMID 33961781]; ST3GAL6 (BioGRID) [PMID 21832049]; ST6GALNAC6 (BioGRID) [PMID 21244100]; STAC (BioGRID) [PMID 21832049]; STARD10 (BioGRID) [PMID 21832049]; STAT3 (IntAct) [PMID 32814053]; STAT5B (BioGRID) [PMID 21832049].
APP interacts with STAU1 (IntAct/BioGRID) [PMID 21832049, 26045787]; STEEP1 (BioGRID) [PMID 21832049]; STH (IntAct) [PMID 32814053]; STIP1 (BioGRID) [PMID 21832049]; STK11 (BioGRID) [PMID 21832049]; STK17B (BioGRID) [PMID 21832049]; STK25 (BioGRID) [PMID 21832049]; STK26 (BioGRID) [PMID 21832049]; STK33 (BioGRID) [PMID 21832049]; STK40 (BioGRID) [PMID 21832049]; STN1 (BioGRID) [PMID 21832049]; STOML1 (BioGRID) [PMID 21832049]; STOML2 (IntAct/BioGRID) [PMID 21832049, 26045787]; STOML3 (BioGRID) [PMID 21832049]; STRIP2 (BioGRID) [PMID 21832049]; STUB1 (BioGRID) [PMID 17317785]; STX11 (BioGRID) [PMID 21832049]; STX16 (IntAct) [PMID 32814053]; STX4 (BioGRID) [PMID 34079125]; STX5 (IntAct) [PMID 32814053]; STX6 (IntAct) [PMID 32814053]; STXBP1 (IntAct/BioGRID/HPRD) [PMID 16049941, 21832049, 32814053]; SUB1 (BioGRID) [PMID 21832049]; SULF1 (IntAct/BioGRID) [PMID 21832049, 28514442, 33961781]; SULF2 (IntAct/BioGRID) [PMID 28514442, 33961781].
APP interacts with SULT1A3 (BioGRID) [PMID 21832049]; SULT1A4 (BioGRID) [PMID 21832049]; SUN5 (BioGRID) [PMID 21832049]; SUPT16H (IntAct) [PMID 32814053]; SUPT4H1 (BioGRID) [PMID 21832049]; SURF2 (BioGRID) [PMID 21244100, 21832049]; SUSD3 (BioGRID) [PMID 21244100, 21832049]; SYCP2L (BioGRID) [PMID 21832049]; SYDE1 (BioGRID) [PMID 33961781]; SYF2 (BioGRID) [PMID 21832049]; SYK (IntAct/BioGRID) [PMID 21832049, 32814053]; SYNCRIP (BioGRID) [PMID 21244100, 21832049]; SYNE3 (BioGRID) [PMID 34079125]; SYNJ2BP (BioGRID) [PMID 21832049]; SYP (IntAct) [PMID 32814053]; SYT17 (BioGRID) [PMID 21832049]; SYT6 (BioGRID) [PMID 21244100, 21832049]; SYVN1 (BioGRID) [PMID 20237263]; TAB2 (BioGRID) [PMID 21244100, 21832049]; TACO1 (BioGRID) [PMID 21832049]; TADA3 (BIND); TAF1 (IntAct) [PMID 31413325, 35914814]; TAF11 (BioGRID) [PMID 21832049]; TAF1B (BioGRID) [PMID 21244100, 21832049]; TAF6 (BioGRID) [PMID 21244100, 21832049].
APP interacts with TAF7L (BioGRID) [PMID 21832049]; TAF9 (IntAct/BioGRID) [PMID 20195357, 21832049]; TAF9B (BioGRID) [PMID 21832049]; TAFA4 (BioGRID) [PMID 21832049]; TAGLN2 (BioGRID) [PMID 21832049]; TANK (BioGRID) [PMID 21832049]; TAP2 (BioGRID) [PMID 21832049]; TARBP2 (BioGRID) [PMID 21832049]; TARDBP (IntAct/BioGRID) [PMID 21832049, 32814053]; TASP1 (BioGRID) [PMID 21832049]; TBC1D10C (BioGRID) [PMID 21832049]; TBC1D20 (BioGRID) [PMID 21832049]; TBC1D21 (BioGRID) [PMID 21832049]; TBC1D26 (BioGRID) [PMID 21244100]; TBC1D3P2 (BioGRID) [PMID 21832049]; TBC1D7 (BioGRID) [PMID 21832049]; TBC1D9B (BioGRID) [PMID 21832049]; TBCC (BioGRID) [PMID 21832049]; TBCD (BioGRID) [PMID 21832049]; TBCK (BioGRID) [PMID 21832049]; TBK1 (BioGRID) [PMID 21832049]; TBP (IntAct) [PMID 32814053]; TBPL1 (BioGRID) [PMID 21244100, 21832049]; TBR1 (IntAct) [PMID 32814053]; TBX22 (BioGRID) [PMID 21244100, 21832049].
APP interacts with TCEA1 (BioGRID) [PMID 21832049]; TCEA2 (BioGRID) [PMID 21832049]; TCEAL2 (BioGRID) [PMID 21832049]; TCEAL8 (BioGRID) [PMID 21832049]; TCEANC (BioGRID) [PMID 21244100, 21832049]; TCEANC2 (BioGRID) [PMID 21244100, 21832049]; TCF19 (BioGRID) [PMID 21244100, 21832049]; TCF21 (IntAct) [PMID 32814053]; TCL1B (BioGRID) [PMID 21832049]; TCN2 (BioGRID) [PMID 21832049]; TCP10L (BioGRID) [PMID 21832049]; TCP10L3 (BioGRID) [PMID 21832049]; TCP11 (BioGRID) [PMID 21832049]; TCP11L1 (BioGRID) [PMID 21832049]; TCP11L2 (BioGRID) [PMID 21832049]; TEK (BioGRID) [PMID 21832049]; TEPSIN (BioGRID) [PMID 21832049]; TERB2 (BioGRID) [PMID 21832049]; TES (BioGRID) [PMID 28378594]; TET3 (BioGRID) [PMID 21832049]; TEX2 (BioGRID) [PMID 21832049]; TEX44 (BioGRID) [PMID 21832049]; TEX56P (BioGRID) [PMID 21244100, 21832049]; TFPI (BioGRID) [PMID 21244100, 21832049]; TFPT (BioGRID) [PMID 21832049].
APP interacts with TFRC (IntAct) [PMID 30664241]; TGFB1 (BIND/IntAct/BioGRID/HPRD) [PMID 2119582, 12099698, 12867422, 25241761, 27684187]; TGFB2 (BIND/IntAct/BioGRID/HPRD) [PMID 2119582, 12867422, 25241761]; TGFBR2 (BIND/BioGRID) [PMID 21244100, 21832049]; TGIF1 (IntAct/BioGRID) [PMID 21832049, 32814053]; TGM2 (BioGRID) [PMID 19542224, 21832049]; TGOLN2 (IntAct/BioGRID) [PMID 29568061, 35696571]; THAP1 (BioGRID) [PMID 21244100]; THAP3 (BioGRID) [PMID 21244100, 21832049]; THAP4 (BioGRID) [PMID 21244100, 21832049]; THAP7 (BioGRID) [PMID 21832049]; THBS1 (BioGRID) [PMID 19542224]; THBS4 (BioGRID) [PMID 21244100]; THY1 (IntAct) [PMID 32814053]; TICRR (BioGRID) [PMID 21832049]; TIGAR (BioGRID) [PMID 21832049]; TIGD1 (BioGRID) [PMID 21244100, 21832049]; TIMM17B (BioGRID) [PMID 21832049]; TIMMDC1 (BioGRID) [PMID 21832049]; TIMP3 (IntAct/BioGRID) [PMID 28514442, 33961781]; TIPIN (BioGRID) [PMID 21832049]; TIPRL (BioGRID) [PMID 21832049]; TIRAP (IntAct/BioGRID) [PMID 21988832]; TK1 (IntAct/BioGRID) [PMID 21832049, 32814053]; TLE3 (BioGRID) [PMID 21832049].
APP interacts with TLL1 (BioGRID) [PMID 21832049]; TM2D1 (IntAct/BioGRID/HPRD) [PMID 11278849, 32814053]; TM4SF4 (BIND); TM9SF3 (IntAct/BioGRID) [PMID 25959826]; TMA16 (BioGRID) [PMID 21832049]; TMA7 (BioGRID) [PMID 21832049]; TMCC1 (BioGRID) [PMID 21244100]; TMCC2 (BioGRID) [PMID 21832049]; TMED10 (IntAct) [PMID 32814053]; TMEM106A (BioGRID) [PMID 33961781]; TMEM109 (IntAct/BioGRID) [PMID 25959826]; TMEM121 (IntAct) [PMID 32814053]; TMEM126B (BioGRID) [PMID 21832049]; TMEM175 (BioGRID) [PMID 21832049]; TMEM183A (BioGRID) [PMID 21832049]; TMEM192 (BioGRID) [PMID 33545068]; TMEM216 (IntAct/BioGRID) [PMID 26638075]; TMEM255A (BioGRID) [PMID 21832049]; TMEM267 (BioGRID) [PMID 21832049]; TMEM30A (IntAct/BioGRID) [PMID 26186194, 26960425, 28514442, 30086173, 33961781]; TMEM30B (IntAct/BioGRID) [PMID 28514442, 33961781]; TMEM33 (IntAct) [PMID 30664241]; TMEM35A (BioGRID) [PMID 21832049]; TMEM41A (IntAct/BioGRID) [PMID 25959826]; TMEM53 (BioGRID) [PMID 21832049].
APP interacts with TMEM67 (IntAct) [PMID 32814053]; TMEM97 (IntAct/BioGRID) [PMID 21832049, 25959826]; TMOD2 (BioGRID) [PMID 21832049]; TMOD4 (BioGRID) [PMID 21832049]; TMPRSS11B (BioGRID) [PMID 34709727]; TMPRSS2 (BioGRID) [PMID 34709727]; TMPRSS4 (BioGRID) [PMID 34709727]; TMSB4X (IntAct) [PMID 32814053]; TMT1A (BioGRID) [PMID 34079125]; TMUB1 (BioGRID) [PMID 21832049]; TMX3 (BioGRID) [PMID 21832049]; TNF (IntAct) [PMID 32814053]; TNFAIP8L1 (BioGRID) [PMID 21832049]; TNFRSF14 (BioGRID) [PMID 21832049]; TNFRSF21 (IntAct/DIP) [PMID 19225519]; TNFSF12 (IntAct) [PMID 32814053]; TNFSF13 (IntAct) [PMID 32814053]; TNFSF13B (BioGRID) [PMID 21832049]; TNFSF14 (BioGRID) [PMID 21832049]; TNIP2 (BioGRID) [PMID 21832049]; TNNT2 (BioGRID) [PMID 21832049]; TNPO1 (IntAct) [PMID 30664241]; TOB1 (BioGRID) [PMID 21832049]; TOE1 (IntAct) [PMID 32814053]; TOM1 (BioGRID) [PMID 21832049].
APP interacts with TOM1L2 (BioGRID) [PMID 21832049]; TOMM40 (IntAct/BioGRID) [PMID 25959826]; TOMM5 (BioGRID) [PMID 21832049]; TOP1 (BioGRID) [PMID 21832049]; TOP3B (BioGRID) [PMID 34709727]; TOPBP1 (BIND); TOR1A (IntAct) [PMID 32814053]; TOX2 (BioGRID) [PMID 21832049]; TP53BP2 (IntAct/HPRD) [PMID 11278849]; TP53TG5 (BioGRID) [PMID 21244100, 21832049]; TPD52L2 (IntAct/BioGRID) [PMID 21988832]; TPD52L3 (BioGRID) [PMID 21832049]; TPH1 (BioGRID) [PMID 21832049]; TPI1 (BioGRID) [PMID 21832049]; TPMT (BioGRID) [PMID 21832049]; TPPP (BioGRID) [PMID 21832049]; TPRA1 (BioGRID) [PMID 21832049]; TPRXL (BioGRID) [PMID 21832049]; TPT1 (BioGRID) [PMID 21832049]; TRADD (BioGRID) [PMID 35831314]; TRAF3IP1 (BioGRID) [PMID 21244100, 21832049]; TRAF6 (BioGRID) [PMID 21832049]; TRAIP (BioGRID) [PMID 21832049]; TRAM1 (BioGRID) [PMID 21832049]; TRAP1 (BioGRID) [PMID 21832049].
APP interacts with TRAPPC2L (BioGRID) [PMID 21832049]; TRAPPC3 (BioGRID) [PMID 21832049]; TRAPPC4 (BioGRID) [PMID 21832049]; TRAPPC9 (BioGRID) [PMID 21244100]; TRDMT1 (BioGRID) [PMID 21832049]; TREX1 (BIND); TRGC1 (BioGRID) [PMID 21832049]; TRIB2 (BioGRID) [PMID 21832049]; TRIB3 (BioGRID) [PMID 21832049]; TRIM16 (BioGRID) [PMID 21832049]; TRIM25 (BioGRID) [PMID 29117863]; TRIM39 (BioGRID) [PMID 21832049]; TRIM40 (BioGRID) [PMID 21832049]; TRIM41 (BioGRID) [PMID 21244100, 21832049]; TRIM44 (BioGRID) [PMID 21832049]; TRIM46 (BioGRID) [PMID 21244100]; TRIM47 (BioGRID) [PMID 21832049]; TRIM52 (BioGRID) [PMID 21832049]; TRIM63 (BioGRID) [PMID 21832049]; TRIM67 (BioGRID) [PMID 36215168]; TRIM69 (BioGRID) [PMID 21832049]; TRIM9 (IntAct) [PMID 32814053]; TRIML1 (BioGRID) [PMID 21832049]; TRIR (BioGRID) [PMID 21832049]; TRMT1L (BioGRID) [PMID 21832049].
APP interacts with TRMT2A (BioGRID) [PMID 21244100, 21832049]; TRPT1 (BioGRID) [PMID 21832049]; TRUB1 (BioGRID) [PMID 21832049]; TSC22D1 (IntAct) [PMID 32814053]; TSKS (BioGRID) [PMID 21832049]; TSLP (BioGRID) [PMID 21244100, 21832049]; TSNAXIP1 (BioGRID) [PMID 21832049]; TSPAN13 (BioGRID) [PMID 21832049]; TSPAN5 (BioGRID) [PMID 21832049]; TSPY2 (BioGRID) [PMID 21832049]; TSPYL1 (BioGRID) [PMID 21244100, 21832049]; TSSC4 (BioGRID) [PMID 21832049]; TSSK2 (BioGRID) [PMID 21832049]; TSSK6 (BioGRID) [PMID 21832049]; TTC23 (BioGRID) [PMID 21832049]; TTC28 (IntAct) [PMID 30664241]; TTC3 (IntAct) [PMID 31413325, 35914814]; TTK (BioGRID) [PMID 21832049]; TTLL6 (BioGRID) [PMID 21832049]; TTLL7 (BioGRID) [PMID 21244100, 21832049]; TTPA (BioGRID) [PMID 21832049]; TTR (IntAct/DIP) [PMID 8915609, 32814053]; TUBA1A (IntAct) [PMID 30664241, 32814053]; TUBA1B (IntAct) [PMID 30664241, 32814053]; TUBA4A (IntAct) [PMID 32814053].
APP interacts with TUBB (IntAct/BioGRID/HPRD) [PMID 16049941, 21832049, 32814053]; TUBG1 (BioGRID) [PMID 21244100]; TUFM (IntAct/BioGRID) [PMID 30664241, 31536960]; TUT7 (BioGRID) [PMID 21832049]; TWF1 (BioGRID) [PMID 21832049]; TXNDC5 (BioGRID) [PMID 21832049]; TYMSOS (BioGRID) [PMID 21244100]; TYRO3 (IntAct/BioGRID) [PMID 35384245]; UBA3 (IntAct) [PMID 32814053]; UBAC1 (BioGRID) [PMID 21832049]; UBB (IntAct/BioGRID) [PMID 20205790, 32814053]; UBE2D2 (IntAct) [PMID 32814053]; UBE2DNL (BioGRID) [PMID 21832049]; UBE2E2 (BioGRID) [PMID 21832049]; UBE2G1 (BioGRID) [PMID 21832049]; UBE2I (BioGRID) [PMID 15561718]; UBE2M (BioGRID) [PMID 18096514, 21832049]; UBE2S (BioGRID) [PMID 21832049]; UBE3A (BioGRID) [PMID 21832049]; UBE3C (BioGRID) [PMID 21832049]; UBE4B (BioGRID) [PMID 32841720]; UBL3 (BioGRID) [PMID 21832049]; UBL4A (BioGRID) [PMID 21832049]; UBQLN1 (IntAct/BioGRID) [PMID 16945923, 21852239, 32814053]; UBXN10 (BioGRID) [PMID 21832049].
APP interacts with UBXN6 (BioGRID) [PMID 21832049]; UBXN7 (BioGRID) [PMID 21832049]; UCHL1 (IntAct/BioGRID/HPRD) [PMID 16049941, 25466238, 32814053]; UCHL5 (BioGRID) [PMID 21832049]; UGCG (BioGRID) [PMID 21832049]; UGGT2 (BioGRID) [PMID 21832049]; UGP2 (IntAct/BioGRID) [PMID 25959826]; UGT1A10 (BioGRID) [PMID 21832049]; ULK4 (BioGRID) [PMID 21832049]; UNG (IntAct/BioGRID/HPRD) [PMID 16049941, 21832049, 32814053]; UPF3A (BioGRID) [PMID 21244100, 21832049]; UQCRB (BioGRID) [PMID 31536960]; UQCRC1 (BioGRID) [PMID 31536960]; UQCRC2 (BioGRID) [PMID 31536960]; URI1 (BioGRID) [PMID 21832049]; USE1 (BioGRID) [PMID 21832049]; USF1 (BioGRID) [PMID 21832049]; USP12 (BioGRID) [PMID 21832049]; USP2 (IntAct/BioGRID) [PMID 21244100, 21832049, 32814053]; USP25 (BioGRID) [PMID 25740315]; USP39 (BioGRID) [PMID 21832049]; USP48 (BioGRID) [PMID 21832049, 33903120]; USP5 (BioGRID) [PMID 21832049]; USP6 (BioGRID) [PMID 21832049]; USP6NL (BioGRID) [PMID 21244100, 21832049].
APP interacts with UTP11 (IntAct/BioGRID) [PMID 28514442, 33961781]; UTP14A (IntAct/BioGRID) [PMID 21244100, 32814053]; UTP23 (BioGRID) [PMID 21244100, 21832049]; UTP25 (BioGRID) [PMID 21832049]; UTP4 (BioGRID) [PMID 21244100, 21832049]; UXT (BioGRID) [PMID 21832049]; VAC14 (BioGRID) [PMID 21832049, 26125944]; VAMP3 (BioGRID) [PMID 21832049]; VAPA (BioGRID) [PMID 21832049, 34079125]; VAPB (IntAct) [PMID 26045787]; VASH2 (BioGRID) [PMID 21832049]; VAT1L (BioGRID) [PMID 21832049]; VCP (BioGRID) [PMID 28315680, 31536960]; VCY (BioGRID) [PMID 21244100, 21832049]; VCY1B (BioGRID) [PMID 21244100, 21832049]; VDAC1 (IntAct/BioGRID) [PMID 25959826]; VDAC2 (BioGRID) [PMID 21832049]; VDAC3 (IntAct/BioGRID) [PMID 25959826, 30664241]; VHL (BIND/BioGRID) [PMID 21832049]; VIM (BioGRID) [PMID 21832049]; VIPR2 (BioGRID) [PMID 21832049]; VIRMA (BioGRID) [PMID 29507755]; VPS11 (IntAct) [PMID 32814053]; VPS29 (BioGRID) [PMID 21244100, 21832049]; VPS33A (IntAct) [PMID 32814053].
APP interacts with VPS33B (BioGRID) [PMID 21832049]; VPS35 (IntAct/BioGRID) [PMID 21832049, 32814053]; VPS37A (BioGRID) [PMID 21832049]; VPS37C (BioGRID) [PMID 21832049]; VPS41 (BioGRID) [PMID 21832049]; VSIG4 (BioGRID) [PMID 21832049]; VTA1 (BioGRID) [PMID 21832049]; VTN (BioGRID) [PMID 21832049, 22528093]; VWA5A (BioGRID) [PMID 21832049]; WAC (BioGRID) [PMID 21832049]; WARS1 (BioGRID) [PMID 21832049]; WARS2 (BioGRID) [PMID 21832049]; WASH3P (BioGRID) [PMID 21832049]; WASL (BioGRID) [PMID 21832049]; WDR45 (BioGRID) [PMID 21832049]; WDR45B (BioGRID) [PMID 21832049]; WDR5 (BioGRID) [PMID 21244100, 21832049]; WDR88 (BioGRID) [PMID 21832049]; WDR89 (BioGRID) [PMID 21832049]; WFDC11 (BioGRID) [PMID 33961781]; WFS1 (IntAct) [PMID 32814053]; WNT10B (IntAct) [PMID 32814053]; WNT4 (BioGRID) [PMID 21832049]; WT1 (IntAct) [PMID 32814053]; WWC3 (BioGRID) [PMID 21832049].
APP interacts with XAF1 (BioGRID) [PMID 21832049]; XPO1 (IntAct) [PMID 30664241]; XPOT (IntAct) [PMID 30664241]; XRCC3 (IntAct/BioGRID) [PMID 26496610]; XRN2 (IntAct) [PMID 31413325, 35914814]; YAE1 (BioGRID) [PMID 21832049]; YIF1A (IntAct/BioGRID) [PMID 25959826]; YPEL3 (BioGRID) [PMID 21832049]; YTHDF2 (BioGRID) [PMID 21832049]; YWHAB (IntAct/BioGRID) [PMID 21832049, 32814053]; YWHAG (BioGRID) [PMID 16223726]; YWHAQ (BioGRID) [PMID 16049941]; YWHAZ (IntAct/BioGRID/HPRD) [PMID 16049941, 21832049]; YY1 (BioGRID) [PMID 21832049]; ZAP70 (BioGRID) [PMID 21832049]; ZBTB10 (IntAct/BioGRID) [PMID 25959826]; ZC2HC1A (BioGRID) [PMID 21244100, 21832049]; ZC3H3 (IntAct/BioGRID) [PMID 21244100, 28514442, 33961781]; ZC3HAV1 (BioGRID) [PMID 21244100, 21832049]; ZC3HAV1L (BioGRID) [PMID 21832049]; ZC3HC1 (BioGRID) [PMID 21832049]; ZCCHC12 (BioGRID) [PMID 21832049]; ZCCHC17 (BioGRID) [PMID 21244100, 21832049]; ZCCHC8 (BioGRID) [PMID 21832049]; ZDHHC23 (BioGRID) [PMID 21832049].
APP interacts with ZDHHC7 (BioGRID) [PMID 21832049]; ZEB2 (IntAct/BioGRID) [PMID 21832049, 31413325, 35914814]; ZFAND5 (BioGRID) [PMID 21832049]; ZFC3H1 (IntAct/BioGRID) [PMID 21832049, 26496610, 31413325, 35914814]; ZFP36 (BioGRID) [PMID 21832049]; ZFYVE1 (BioGRID) [PMID 21832049]; ZFYVE16 (BioGRID) [PMID 21832049]; ZFYVE27 (BioGRID) [PMID 21832049]; ZGRF1 (BioGRID) [PMID 21832049]; ZHX2 (BioGRID) [PMID 21832049]; ZKSCAN1 (BioGRID) [PMID 21832049]; ZKSCAN8 (BioGRID) [PMID 21244100]; ZMAT3 (BioGRID) [PMID 21832049]; ZMAT4 (BioGRID) [PMID 21832049]; ZMYM3 (BioGRID) [PMID 21832049]; ZMYM5 (BioGRID) [PMID 21832049]; ZNF107 (IntAct/BioGRID) [PMID 28514442, 33961781]; ZNF133 (IntAct) [PMID 31413325, 35914814]; ZNF181 (IntAct) [PMID 31413325, 35914814]; ZNF197 (IntAct) [PMID 31413325, 35914814]; ZNF2 (BioGRID) [PMID 21244100, 21832049]; ZNF22 (BioGRID) [PMID 21244100, 21832049]; ZNF224 (IntAct) [PMID 31413325, 35914814]; ZNF227 (IntAct) [PMID 31413325, 35914814]; ZNF23 (BioGRID) [PMID 21832049].
APP interacts with ZNF24 (IntAct) [PMID 32814053]; ZNF302 (IntAct) [PMID 31413325, 35914814]; ZNF322 (BioGRID) [PMID 21832049]; ZNF331 (IntAct) [PMID 31413325, 35914814]; ZNF334 (IntAct) [PMID 31413325, 35914814]; ZNF343 (BioGRID) [PMID 21832049]; ZNF35 (BioGRID) [PMID 21244100, 21832049]; ZNF365 (BioGRID) [PMID 21244100, 21832049]; ZNF366 (IntAct) [PMID 32814053]; ZNF385B (BioGRID) [PMID 21244100]; ZNF410 (BioGRID) [PMID 21832049]; ZNF423 (IntAct) [PMID 31413325, 35914814]; ZNF431 (IntAct/BioGRID) [PMID 28514442, 33961781]; ZNF445 (IntAct/BioGRID) [PMID 28514442, 33961781]; ZNF449 (BioGRID) [PMID 21244100]; ZNF473 (IntAct) [PMID 31413325, 35914814]; ZNF483 (BioGRID) [PMID 21832049]; ZNF486 (BioGRID) [PMID 21244100]; ZNF565 (IntAct) [PMID 31413325, 35914814]; ZNF574 (BioGRID) [PMID 21244100, 21832049]; ZNF581 (BioGRID) [PMID 21832049]; ZNF583 (IntAct) [PMID 31413325, 35914814]; ZNF584 (IntAct) [PMID 31413325, 35914814]; ZNF605 (IntAct) [PMID 31413325, 35914814]; ZNF606 (IntAct) [PMID 31413325, 35914814].
APP interacts with ZNF619 (IntAct) [PMID 31413325, 35914814]; ZNF622 (BioGRID) [PMID 21244100, 21832049]; ZNF641 (BioGRID) [PMID 21244100]; ZNF660 (IntAct) [PMID 31413325, 35914814]; ZNF684 (BioGRID) [PMID 21244100, 21832049]; ZNF706 (BioGRID) [PMID 21832049]; ZNF724 (IntAct/BioGRID) [PMID 28514442, 33961781]; ZNF740 (BioGRID) [PMID 21244100, 21832049]; ZNF747 (BioGRID) [PMID 21244100]; ZNF75A (BioGRID) [PMID 21832049]; ZNF770 (BioGRID) [PMID 33961781]; ZNF791 (BioGRID) [PMID 33961781]; ZNF836 (IntAct) [PMID 31413325, 35914814]; ZNF839 (BioGRID) [PMID 21832049]; ZNF92 (IntAct/BioGRID) [PMID 28514442, 31413325, 33961781, 35914814]; ZNHIT1 (IntAct) [PMID 31413325, 35914814]; ZRSR2 (BioGRID) [PMID 21832049]; ZSCAN1 (BioGRID) [PMID 21832049]; ZSCAN16 (BioGRID) [PMID 21832049]; ZSCAN18 (BioGRID) [PMID 21832049]; ZSCAN21 (BioGRID) [PMID 21244100]; ZSCAN5A (BioGRID) [PMID 21832049]; ZW10 (BioGRID) [PMID 21832049]; ZWINT (BioGRID) [PMID 21832049]; ZXDC (BioGRID) [PMID 21832049].
APP is in a complex with APBB1 (CORUM) [PMID 11441186, 15115822]; FOXO1 (CORUM) [PMID 24832605]; FOXO3 (CORUM) [PMID 24832605]; FOXO4 (CORUM) [PMID 24832605]; KAT5 (CORUM) [PMID 11441186]; LRP1 (CORUM) [PMID 15115822]; MED12 (CORUM) [PMID 21293490]; PSEN1 (CORUM) [PMID 9223340]; PSEN2 (CORUM) [PMID 9223340]; TIMM23 (CORUM) [PMID 16943564]; TNFRSF21 (CORUM) [PMID 19225519]; TOMM40 (CORUM) [PMID 16943564]; VDAC1 (CORUM) [PMID 25168729].